GAD Gene-Disease Associations
Organism: Homo sapiens
Source: Harmonizome
Gene-disease associations curated from genetic association studies

ornithine carbamoyltransferase deficiency disease: OTC
mitral valve prolapse: AGT, COL3A1, FBN1, PLAU
  A mitral valve disease where one or both of the cusps of the mitral valve bulge or collapse backward in the left atrium during systole. (Human Disease Ontology, DOID_988)
colitis; colonic neoplasms; precancerous conditions: F5
  disease cluster belonging to disease group cancer (Genetic Association Database)
acute coronary syndrome; diabetes complications; diabetes mellitus; obesity: UCP2
  disease cluster belonging to disease group cardiovascular (Genetic Association Database)
diabetes mellitus; infant, newborn, diseases: NEUROD1
  disease cluster belonging to disease group unknown (Genetic Association Database)
heart disease, ischemic; cerebrovascular disease, ischemic: SERPINA1
  disease cluster belonging to disease group cardiovascular (Genetic Association Database)
leigh syndrome and cytochrome c oxidase deficiency: SURF1
  disease cluster belonging to disease group other (Genetic Association Database)
septic shock: CD14, HSPA1L, HSPA2, TLR4
  disease cluster belonging to disease group immune (Genetic Association Database)
astrocytoma; brain neoplasms; meningeal neoplasms; meningioma: NAT2, PON1
  disease cluster belonging to disease group cancer (Genetic Association Database)
catecholestrogen formation; catecholestrogen metabolism: CYP1B1
  disease cluster belonging to disease group unknown (Genetic Association Database)
colorectal neoplasms; diarrhea: UGT1A1
  disease cluster belonging to disease group cancer (Genetic Association Database)
atopy-susceptibility: SELP
  disease cluster belonging to disease group immune (Genetic Association Database)
hyperthyroidism; hypokalemia; thyroid crisis: GABRA3
  disease cluster belonging to disease group metabolic (Genetic Association Database)
iron metabolism: HP
  disease cluster belonging to disease group metabolic (Genetic Association Database)
acute graft-versus-host disease: IL4
diabetic retinopathy in type 2 diabetes: VEGFA
  disease cluster belonging to disease group renal (Genetic Association Database)
coronary atherosclerosis.: ACE, AGT, AGTR1
  Coronary artery disease, also called atherosclerotic heart disease, is the result of atheromatous plaques within the coronary arteries leading to myocardial ischemia and infarction. (Human Phenotype Ontology, HP_0004929)
leukemia, lymphocytic, chronic; leukemia, lymphocytic, chronic, b-cell: GSTM1, GSTT1, MTHFR
  disease cluster belonging to disease group cancer (Genetic Association Database)
chromosomal instability; lymphoma; neoplasms; nijmegen breakage syndrome: NBN
  disease cluster belonging to disease group cancer (Genetic Association Database)
embryo loss; fetal death: F5
  disease cluster belonging to disease group unknown (Genetic Association Database)
alcohol withdrawl seizure and delirium tremens: SLC6A3
  disease cluster belonging to disease group chemdependency (Genetic Association Database)
colitis, ischemic;: F5, SERPINE1
herpes simplex: COMT
  A viral infectious disease that results_in_formation_of lesions, located_in mouth, located_in face, located_in genitalia, or located_in hands, has_material_basis_in Human herpesvirus 1 or has_material_basis_in Human herpesvirus 2, which are transmitted_by direct contact with an active lesion or body fluid of an infected person. (Human Disease Ontology, DOID_8566)
pancreatic neoplasm: CDA, DCK, DCTD, RRM1, SLC28A1, SLC29A1
  An endocrine gland cancer located_in the pancreas. (Human Disease Ontology, DOID_1793)
adrenal gland neoplasms; carcinoma, renal cell; cerebellar neoplasms; hemangioblastoma; kidney neoplasms; pheochromocytoma; retinal neoplasms; von hippel-lindau disease: BRK1
  disease cluster belonging to disease group cancer (Genetic Association Database)
articulation disorders; dyslexia, acquired; language disorders; noonan syndrome; turner's phenotype, karyotype normal: BRAF, PTPN11, RAF1, SOS1
  disease cluster belonging to disease group unknown (Genetic Association Database)
neoplasms; protein c deficiency; protein s deficiency; venous thromboembolism: F2, F5, MTHFR
  disease cluster belonging to disease group cancer (Genetic Association Database)
crohn disease; crohn's disease; dna damage; genomic instability: JAK2, STAT3
  disease cluster belonging to disease group immune (Genetic Association Database)
anemia, iron-deficiency; polycythemia vera: HFE, JAK2
  disease cluster belonging to disease group hematological (Genetic Association Database)
atrial fibrillation; heart valve diseases: ACE
  disease cluster belonging to disease group cardiovascular (Genetic Association Database)
